# Sebocystomatosis ORPHA:841

Organism: Homo sapiens
Source: Enrichr library Orphanet Augmented 2021
Set type: genes associated with a disease
Resource: http://www.orphadata.org/

Genes (101):
ABCA12, ADGRF4, ALDH3A1, ALDH3B2, ANXA8, ANXA8L1, CALML3, CALML5, CDH3, CDSN, CLCA2, CLDN1, COL17A1, CRCT1, CST6, DMKN, DSG3, DUOXA1, F3, FERMT1, FGFBP1, FOXN1, FOXQ1, FXYD3, GJB3,
GJB4, GJB5, GPR87, GRHL3, HNRNPA1P33, HR, IGFL1, ITGB4, ITGB6, IVL, KLF5, KLK5, KLK8, KRT13, KRT14, KRT15, KRT16, KRT16P3, KRT16P6, KRT17, KRT4, KRT5, KRT6A, KRT6B, KRT6C,
KRT7, KRT75, KRT78, KRT80, KRT9, LAMA3, LAMB3, LAMC2, LGALS7, LGALS7B, LY6D, MISP, MSLN, MST1R, NECTIN4, PADI1, PGLYRP3, PKP1, PKP3, PPP1R13L, PRSS22, PSCA, PTHLH, RAET1L, RHOV,
RNASE7, S100A14, S100A16, S100A2, S100A7, SACK1B, SCEL, SDC1, SDR16C5, SERPINB13, SERPINB3, SERPINB4, SERPINB5, SERPINB7, SFN, SPRR1A, SPRR1B, SPRR2A, SPRR2D, SPRR3, SYT8, TACSTD2, TFAP2A, TNS4, TRIM29,
VGLL1
